GO term: dolichol-phosphate-mannose synthase regulator activity
Species: Arabidopsis thaliana
Database: Gene Ontology annotations
Description: Binds to and modulates the activity of dolichol-phosphate-mannose synthase.
Identifier: GO:0097713
Parent terms: is a enzyme regulator activity
Aspect: molecular function
Evidence codes: IDA direct assay

Genes annotated directly (1):
- DPMS3 (dolichol-phosphate mannosyltransferase-like protein): enables, IDA PMID:21558543
